# Fibrinogen chains (FG)

Organism: Homo sapiens
Source: HGNC gene groups

Fibrinogen is a hexameric coagulation factor containing 2 polypeptide chains encoded by each of the 3 fibrinogen genes (FGA, FGB, and FGG). These genes are clustered within a 65-kilobase region on human chromosome 4. During coagulation, fibrinogen is converted to fibrin via thrombin-mediated proteolytic cleavage. References: PMID:37625698.

Members (3):
- FGA (fibrinogen alpha chain)
- FGB (fibrinogen beta chain)
- FGG (fibrinogen gamma chain)

Identifier: HGNC group 3481
